GO term: dipeptide transmembrane transporter activity
Species: Schizosaccharomyces pombe
Database: Gene Ontology annotations
Description: Enables the transfer of a dipeptide from one side of a membrane to the other. A dipeptide is a combination of two amino acids linked together by a peptide (-CO-NH-) bond.
Identifier: GO:0071916
Parent terms: is a oligopeptide transmembrane transporter activity
Aspect: molecular function
Evidence codes: IBA biological aspect of ancestor; IEA electronic annotation; IMP mutant phenotype

Genes annotated directly (1):
- ptr2 (PTR family peptide transporter): enables, IMP (part of dipeptide import across plasma membrane) PMID:22226946; IBA; IEA
